CYTOR (Homo sapiens): relations recorded in curated interaction databases

CYTOR interacts with BANP (BioGRID) [PMID 25416956]; BCL6 (BioGRID) [PMID 33282727]; DHX9 (BioGRID) [PMID 33282727]; DSG1 (BioGRID) [PMID 33282727]; EEF2 (BioGRID) [PMID 33282727]; EIF4G1 (BioGRID) [PMID 33282727]; FASN (BioGRID) [PMID 33282727]; HRNR (BioGRID) [PMID 33282727]; HSD17B14 (BioGRID) [PMID 25416956]; HSPA1L (BioGRID) [PMID 33282727]; RCC2 (BioGRID) [PMID 33282727]; TRIM55 (BioGRID) [PMID 31391242]; TRIM63 (BioGRID) [PMID 31391242].